Organism: Rattus norvegicus
Source: Gene Ontology annotations
Aspect: biological process
Evidence codes: IBA biological aspect of ancestor; IMP mutant phenotype; ISO sequence orthology

Genes annotated directly (6):
- Slc27a5 (solute carrier family 27 member 5): acts upstream of or within, ISO
- Apob (apolipoprotein B): acts upstream of or within, ISO | involved in, IBA
- Sirt1 (sirtuin 1): involved in, ISO
- Lpin1 (lipin 1): involved in, ISO
- Apoc3 (apolipoprotein C3): acts upstream of or within, ISO
- Il6st (interleukin 6 cytokine family signal transducer): involved in, IMP PMID:8843746

GO term: triglyceride mobilization
The release of triglycerides, any triester of glycerol, from storage within cells or tissues, making them available for metabolism.
Identifier: GO:0006642
Synonyms: triacylglycerol mobilization
Parent terms: is a triglyceride metabolic process
